microRNA set: XPO6
Species: Homo sapiens
Database: miEAA, NPInter mature

microRNAs (12):
hsa-miR-409-5p, hsa-miR-362-5p, hsa-miR-711, hsa-miR-185-3p, hsa-miR-324-3p, hsa-miR-744-3p, hsa-miR-31-3p, hsa-miR-181b-3p, hsa-miR-16-1-3p, hsa-miR-1825, hsa-miR-765, hsa-miR-4267
